microRNA set: germinal center B cell differentiation (GO:0002314)
Species: Mus musculus
Database: miEAA, GO Annotations indirect mature

microRNAs (33):
- mmu-miR-759
- mmu-miR-15a-5p
- mmu-miR-297c-5p
- mmu-miR-204-5p
- mmu-miR-335-3p
- mmu-miR-155-5p
- mmu-miR-190a-5p
- mmu-miR-296-3p
- mmu-miR-340-5p
- mmu-miR-22-3p
- mmu-miR-3103-3p
- mmu-miR-142a-3p
- mmu-miR-126a-3p
- mmu-miR-146a-5p
- mmu-miR-451a
- mmu-miR-3086-3p
- mmu-miR-1251-5p
- mmu-miR-297a-5p
- mmu-miR-211-5p
- mmu-miR-692
- mmu-miR-1b-3p
- mmu-miR-5098
- mmu-let-7i-5p
- mmu-miR-223-3p
- mmu-miR-188-5p
- mmu-miR-3108-5p
- mmu-miR-212-5p
- mmu-miR-410-5p
- mmu-miR-5046
- mmu-miR-98-5p
- mmu-miR-181b-5p
- mmu-miR-126a-5p
- mmu-miR-297b-5p
